Organism: Mus musculus
Source: miEAA, GO Annotations indirect mature

microRNAs (1):
- mmu-miR-15a-5p

microRNA set: regulation of oxidative stress-induced intrinsic apoptotic signaling pathway (GO:1902175)
